Organism: Mus musculus
Source: Alliance of Genome Resources disease annotations
Evidence codes: IEA electronic annotation

Associated genes (1):
- Reep1 (receptor accessory protein 1): implicated via orthology, IEA based on REEP1 (Hsa)

Disease: autosomal recessive distal hereditary motor neuronopathy 6
An autosomal recessive distal hereditary motor neuronopathy characterized by onset of distal muscle weakness in early infancy and that has material basis in homozygous mutation in the REEP1 gene on chromosome 2p11.
Identifier: DOID:0081425
Synonyms: distal hereditary motor neuropathy, autosomal recessive 6; distal spinal muscular atrophy, autosomal recessive, 6; Distal Spinal Muscular Atrophy Type 6; DSMA6; HMNR6
Parent terms: is a autosomal recessive distal hereditary motor neuronopathy
